GO term: proteoglycan sulfotransferase activity
Species: Gallus gallus
Database: Gene Ontology annotations
Description: Catalysis of the reaction: 3'-phosphoadenosine 5'-phosphosulfate + proteoglycan = adenosine 3',5'-bisphosphate + proteoglycan sulfate. A proteoglycan is a glycoprotein whose carbohydrate units are glycosaminoglycans.
Identifier: GO:0050698
Synonyms: proteoglycan sulphotransferase activity
Parent terms: is a sulfotransferase activity
Child terms with annotated genes: chondroitin sulfotransferase activity (4); heparan sulfate sulfotransferase activity (16); keratan sulfotransferase activity (3); dermatan sulfotransferase activity (4)
Aspect: molecular function
Evidence codes: IEA electronic annotation

Genes annotated directly (1):
- CHST3 (carbohydrate sulfotransferase 3): enables, IEA

Further genes annotated to more specific terms (24):
NDST3, A0A8V0Z1U8, CHST14, HS6ST1, CHST9, NDST1, HS6ST2, HS2ST1, HS3ST1, CHST13, HS3ST3A1, CHST12, CHST6, HS3ST4, NDST4, CHST7, HS3ST5, A0A8V0XQM5, HS3ST1L, NDST2, CHST8, HS3ST6, HS3ST3B1L, CHST1
